# midbrain-hindbrain boundary maturation during brain development

Organism: Homo sapiens
Source: Harmonizome dataset GO Biological Process Annotations 2015
Set type: biological process

A developmental process occurring after the brain has been specified along the neural axis that is required for the midbrain-hindbrain boundary to attain its fully functional state. The midbrain-hindbrain domain of the embryonic brain is comprised of the mesencephalic vesicle and the first rhombencephalic vesicle at early somitogenesis stages. An organizing center at the boundary patterns the midbrain and hindbrain primordia of the neural plate. (Gene Ontology, GO_0022004)

Genes (1):
- WNT1 (Wnt family member 1)

Link: http://amigo.geneontology.org/amigo/term/GO:0022004
